GO term: dense core granule priming
Species: Rattus norvegicus
Database: Gene Ontology annotations
Description: A process that converts unprimed dense core granules (DCVs) to a pool of primed vesicles that are capable of fusing with the plasma membrane (fusion-competent) and thereby releasing their contents. Priming typically occurs after docking.
Identifier: GO:0061789
Synonyms: dense core vesicle priming; large dense-core vesicle priming; LDCV priming
Parent terms: is a protein-containing complex assembly; is a exocytic process; part of dense core granule exocytosis
Aspect: biological process
Evidence codes: IBA biological aspect of ancestor; IEA electronic annotation; IGI genetic interaction

Genes annotated directly (4):
- Unc13c (unc-13 homolog C): involved in, IBA
- Unc13d (unc-13 homolog D): involved in, IGI with UniProtKB:Q4KUS2, UniProtKB:Q9Z1N9 PMID:26575293
- Unc13a (unc-13 homolog A): involved in, IGI with UniProtKB:Q4KUS2, UniProtKB:Q9Z1N9 PMID:26575293; IBA; IEA
- Unc13b (unc-13 homolog B): involved in, IGI with UniProtKB:Q4KUS2, UniProtKB:Q9Z1N9 PMID:26575293; IBA; IEA
